# Back

Organism: Homo sapiens
Source: miEAA, miRWalk Organs mature

microRNAs (5):
- hsa-miR-101-3p
- hsa-miR-122-5p
- hsa-miR-199a-5p
- hsa-miR-214-3p
- hsa-miR-98-5p
